bcl2l1
Homo sapiens, Harmonizome dataset GeneRIF Biological Term Annotations

BCL2-like 1. The protein encoded by this gene belongs to the BCL-2 protein family. BCL-2 family members form hetero- or homodimers and act as anti- or pro-apoptotic regulators that are involved in a wide variety of cellular activities. The proteins encoded by this gene are located at the outer mitochondrial membrane, and have been shown to regulate outer mitochondrial membrane channel (VDAC) opening. VDAC regulates mitochondrial membrane potential, and thus controls the production of reactive oxygen species and release of cytochrome C by mitochondria, both of which are the potent inducers of cell apoptosis. Two alternatively spliced transcript variants, which encode distinct isoforms, have been reported. The longer isoform acts as an apoptotic inhibitor and the shorter form acts as an apoptotic activator. [provided by RefSeq, Jul 2008] (NCBI Entrez Gene Database, 598)

Set type: biological term
Association: gene-biological term associations from literature-supported statements describing functions of genes
Measurement: association by literature curation

Genes (16):
APAF1, BACH2, BAD, BCL11B, BCL2, BCL2L1, BID, CREBBP, ENDOG, GFOD3P, MCL1, PARP1, TFAM, XIAP, YWHAB, YWHAQ
